Organism: Bos taurus
Source: Gene Ontology annotations
Aspect: molecular function
Evidence codes: IBA biological aspect of ancestor; IEA electronic annotation; ISS sequence or structural similarity

Genes annotated directly (3):
- AADAC (arylacetamide deacetylase (esterase)): enables, IBA; IEA
- ABHD2: enables, ISS
- LIPE: enables, IEA; ISS

Genes annotated directly: enables, IEA (4):
PNLIPRP2 LIPC ABHD11 PNLIP

GO term: diacylglycerol lipase activity
Catalysis of the reaction: a diacylglycerol + H2O = a fatty acid + a monoacylglycerol + H+.
Identifier: GO:0120516
Parent terms: is a lipase activity
